decreased erythrocyte cell number
Mus musculus, Mouse Genome Informatics, Mammalian Phenotype annotations of single-gene genotypes

reduced number of the cells that transport oxygen, red blood cells, per unit

Identifier: MP:0002875
Synonyms: decreased definitive erythrocyte cell number; decreased erythrocyte count; decreased RBC count; decreased red blood cell count; erythrocytopenia; erythropenia
Parent terms: is a abnormal erythrocyte cell number; is a decreased myeloid cell number
Child terms with annotated genes: absent erythrocytes (6); low mean erythrocyte cell number (13); decreased fetal derived definitive erythrocyte cell number (6)

Genes whose perturbation gives this phenotype (339):
- Pgc: Pgc<em1Hcz>/Pgc<em1Hcz> PMID:37291517
- Tmod2: Tmod2<tm1b(KOMP)Wtsi>/Tmod2<tm1b(KOMP)Wtsi>
- Myo1c: Myo1c<tm1.1Biat>/Myo1c<tm1.1Biat> PMID:23593477
- Hcfc1 (host cell factor C1): Hcfc1<em1Poche>/Y PMID:35013307
- Picalm: Picalm<tm1Towa>/Picalm<tm1Towa> PMID:22363754
- Slc4a1: Slc4a1<tm1Llp>/Slc4a1<tm1Llp> PMID:8808627; Slc4a1<l11Jus51>/Slc4a1<l11Jus51> PMID:12955145; Slc4a1<tm1Ahc>/Slc4a1<tm1Ahc> PMID:8841202; 1 more
- Heph: Heph<sla>/Heph<sla> PMID:5903585; Heph<sla>/Y PMID:5903585
- Synpo2: Synpo2<tm1b(EUCOMM)Wtsi>/Synpo2<+>
- Sik3: Sik3<tm1a(EUCOMM)Hmgu>/Sik3<tm1a(EUCOMM)Hmgu>
- Zfp36l2: Zfp36l2<tm2Pjb>/Zfp36l2<tm2Pjb> PMID:19633199
- Hk1: Hk1<dea>/Hk1<dea> PMID:11783948
- Aldh3a2: Aldh3a2<tm1a(EUCOMM)Wtsi>/Aldh3a2<tm1a(EUCOMM)Wtsi>
- Agtr1a: Agtr1a<em1(IMPC)Rbrc>/Agtr1a<em1(IMPC)Rbrc>
- Rps19: Rps19<Mhdadsk3>/Rps19<+> PMID:18641651
- Col4a5: Col4a5<tm1b(EUCOMM)Wtsi>/Y; Col4a5<tm1b(EUCOMM)Wtsi>/Col4a5<tm1b(EUCOMM)Wtsi>
- Syn3: Syn3<tm1.1(KOMP)Vlcg>/Syn3<tm1.1(KOMP)Vlcg>
- Anapc7: Anapc7<em1(IMPC)J>/Anapc7<em1(IMPC)J>
- Atp11c: Atp11c<ambr>/Y PMID:21423173; Atp11c<em1(IMPC)J>/Y; Atp11c<em1(IMPC)J>/Atp11c<em1(IMPC)J>
- Ptpn18: Ptpn18<em1(IMPC)J>/Ptpn18<+>
- Nlrp3: Nlrp3<tm3.1Hhf>/Nlrp3<+> PMID:22558291
- Ldha: Ldha<a-m1Neu>/Ldha<a-m1Neu> PMID:8224816; Ldha<a-m1Neu>/Ldha<a-m1Neu> PMID:3595765
- Tspan33: Tspan33<tm1Stsa>/Tspan33<tm1Stsa> PMID:17158226
- Stx11: Stx11<tm1.2Ics>/Stx11<tm1.2Ics> PMID:23160464
- Foxo3: Foxo3<tm1Nmt>/Foxo3<tm1Nmt> PMID:18371339; Foxo3<tm1.1(KOMP)Vlcg>/Foxo3<tm1.1(KOMP)Vlcg>
- Msn: Msn<tm1b(EUCOMM)Hmgu>/Y; Msn<tm1b(EUCOMM)Hmgu>/Msn<tm1b(EUCOMM)Hmgu>
- Mtus1: Mtus1<Gt(RRA048)Byg>/Mtus1<Gt(RRA048)Byg> PMID:22200760
- Myo1e: Myo1e<Gt(ROSA)74Sor>/Myo1e<Gt(ROSA)74Sor> PMID:17143286
- Itgb3: Itgb3<tm1Hyn>/Itgb3<tm1Hyn> PMID:9916135; Itgb3<tm1Mgin>/Itgb3<tm1Mgin> PMID:17627302; Itgb3<tm2Mgin>/Itgb3<tm2Mgin> PMID:17627302
- Enam: Enam<abte>/Enam<+> PMID:22813216
- Ercc2: Ercc2<tm1Jhjh>/Ercc2<tm2(ERCC2)Jhjh> PMID:9651581; Ercc2<tm2(ERCC2)Jhjh>/Ercc2<tm2(ERCC2)Jhjh> PMID:11950998
- Bnip3l: Bnip3l<Gt(XT0573)Wtsi>/Bnip3l<Gt(XT0573)Wtsi> PMID:18454133; Bnip3l<tm1Ney>/Bnip3l<tm1Ney> PMID:18048346
- Lca5l: Lca5l<em1(IMPC)Ics>/Lca5l<em1(IMPC)Ics>
- Plcd1: Plcd1<tm1Tta>/Plcd1<tm1Tta> PMID:22805570
- Cdk12: Cdk12<em1(IMPC)Tcp>/Cdk12<+>
- Jak2: Jak2<m1Dlbr>/Jak2<+> PMID:24086539; Jak2<tm1Jni>/Jak2<+> PMID:24086539
- Esyt3: Esyt3<tm1b(EUCOMM)Wtsi>/Esyt3<tm1b(EUCOMM)Wtsi>
- Gulo: Gulo<tm1Mae>/Gulo<tm1Mae> PMID:10639167
- Spink2: Spink2<tm1.1(KOMP)Vlcg>/Spink2<tm1.1(KOMP)Vlcg>
- Epor: Epor<tm1Cos>/Epor<tm1Cos> PMID:8566749; Epor<tm1Lizon>/Epor<tm1Lizon> PMID:8799165
- Mysm1: Mysm1<tm1a(KOMP)Wtsi>/Mysm1<tm1a(KOMP)Wtsi>
- Pkd1: Pkd1<tm1b(EUCOMM)Hmgu>/Pkd1<+>
- Ptchd1: Ptchd1<tm1b(KOMP)IcsOrl>/Ptchd1<tm1b(KOMP)IcsOrl>
- Hoxb4: Hoxb4<tm1.1Karl>/Hoxb4<tm1.1Karl> PMID:14962901
- Mocos: Mocos<em2(IMPC)Ics>/Mocos<em2(IMPC)Ics> PMID:35372998
- hem3: hem3/hem3 PMID:12955145
- Tusc2 (tumor suppressor 2, mitochondrial calcium regulator): Tusc2<tm1Avi>/Tusc2<tm1Avi> PMID:17318811; Tusc2<tm1Avi>/Tusc2<+> PMID:17318811
- Zfp28: Zfp28<em1(IMPC)J>/Zfp28<em1(IMPC)J>
- Gba1: Gba1<tm1Rlp>/Gba1<tm1Rlp> PMID:11994410
- Med10: Med10<em1(IMPC)J>/Med10<+>
- Dbnl: Dbnl<tm1b(KOMP)Wtsi>/Dbnl<tm1b(KOMP)Wtsi>
- Nfe2l2: Nfe2l2<tm1Ywk>/Nfe2l2<tm1Ywk> PMID:15210949
- Mir146: Mir146<tm1.1Bal>/Mir146<tm1.1Bal> PMID:21576471
- Gna11: Gna11<tm1b(EUCOMM)Wtsi>/Gna11<tm1b(EUCOMM)Wtsi>
- Samd1: Samd1<tm1Pfi>/Samd1<tm1Pfi> PMID:36810619
- Peds1: Peds1<tm1a(KOMP)Wtsi>/Peds1<tm1a(KOMP)Wtsi>
- Ppia: Ppia<em1(IMPC)Mbp>/Ppia<em1(IMPC)Mbp>
- hem4: hem4/hem4 PMID:12955145
- Pdik1l: Pdik1l<em1(IMPC)Mbp>/Pdik1l<em1(IMPC)Mbp>
- Mpl: Mpl<hlb219>/Mpl<hlb219> PMID:19059699; Mpl<hlb219>/Mpl<+> PMID:19059699
- Rhpn1: Rhpn1<tm1b(KOMP)Wtsi>/Rhpn1<tm1b(KOMP)Wtsi>
- Rgsc710: Rgsc710/Rgsc710<+>
- Nxpe5: Nxpe5<tm1a(EUCOMM)Wtsi>/Nxpe5<tm1a(EUCOMM)Wtsi>
- Lgmn: Lgmn<tm1Ihn>/Lgmn<tm1Ihn> PMID:19106291
- Deup1: Deup1<tm1.1(KOMP)Vlcg>/Deup1<tm1.1(KOMP)Vlcg>
- Ggct: Ggct<em1.2Smoc>/Ggct<em1.2Smoc> PMID:34409610
- Hbb: Hbb<tm2Unc>/Hbb<+> PMID:9490703; Hbb<tm1.1(HBG1,HBB*)Ryan>/Hbb<+> PMID:19098001
- Ciao2a: Ciao2a<tm2a(EUCOMM)Wtsi>/Ciao2a<tm2a(EUCOMM)Wtsi>
- Rnf168: Rnf168<tm2b(EUCOMM)Hmgu>/Rnf168<tm2b(EUCOMM)Hmgu>
- Kcne2: Kcne2<tm1a(EUCOMM)Wtsi>/Kcne2<tm1a(EUCOMM)Wtsi>; Kcne2<tm1a(EUCOMM)Wtsi>/Kcne2<tm1a(EUCOMM)Wtsi> PMID:25127743
- Rapgef2: Rapgef2<tm1.1Tkat>/Rapgef2<tm1.1Tkat> PMID:17826737
- Thap11: Thap11<em1Poche>/Thap11<em1Poche> PMID:35013307
- Tmprss6: Tmprss6<tm1Dgen>/Tmprss6<tm1Dgen> PMID:20200349
- Irag1: Irag1<em1(IMPC)Ccpcz>/Irag1<em1(IMPC)Ccpcz>
- Prkg1: Prkg1<tm2.1Naw>/Prkg1<tm2.1Naw> PMID:18443297
- Gmds: Gmds<tm1a(KOMP)Wtsi>/Gmds<tm1a(KOMP)Wtsi>
- Tpi1: Tpi1<rbc19>/Tpi1<rbc19> PMID:29720471
- Hgf: Hgf<tm1Cbm>/Hgf<tm1Cbm> PMID:7854452
- Inhbb: Inhbb<tm1b(EUCOMM)Hmgu>/Inhbb<tm1b(EUCOMM)Hmgu>
- Mettl16: Mettl16<tm1b(KOMP)Mbp>/Mettl16<+>
- Arhgap21: Arhgap21<Gt(RRR629)Byg>/Arhgap21<+> PMID:29212046
- Zfp574: Zfp574<em1Btlr>/Zfp574<em1Btlr> PMID:39047044
- Rgsc933: Rgsc933/Rgsc933<+>
- Tpo: Tpo<R479C>/Tpo<R479C> PMID:16762971
- Trank1: Trank1<em1(IMPC)J>/Trank1<em1(IMPC)J>
- Gt(ROSA)26Sor: Gt(ROSA)26Sor<tm1(RNAi:Bmpr2)Dliu>/Gt(ROSA)26Sor<+> PMID:17496203; Gt(ROSA)26Sor<tm1.1(Aco1*)Mwh>/Gt(ROSA)26Sor<tm1.1(Aco1*)Mwh> PMID:23455710
- Pstpip2: Pstpip2<em1(IMPC)Tcp>/Pstpip2<em1(IMPC)Tcp>
- Bmp4: Bmp4<tm1Blh>/Bmp4<tm1Blh> PMID:7657163
- Edc4: Edc4<tm1a(EUCOMM)Wtsi>/Edc4<+>
- Kcnb2: Kcnb2<em1(IMPC)J>/Kcnb2<em1(IMPC)J>
- Mta3: Mta3<tm3a(KOMP)Wtsi>/Mta3<tm3a(KOMP)Wtsi>
- Eps8l2: Eps8l2<tm1b(EUCOMM)Wtsi>/Eps8l2<tm1b(EUCOMM)Wtsi>
- Lsm14a: Lsm14a<tm1b(KOMP)Wtsi>/Lsm14a<+>
- Bscl2: Bscl2<tm1b(EUCOMM)Hmgu>/Bscl2<tm1b(EUCOMM)Hmgu>
- Atp8a1: Atp8a1<tm1a(EUCOMM)Wtsi>/Atp8a1<tm1a(EUCOMM)Wtsi>
- Tiparp: Tiparp<Gt(ROSA)79Sor>/Tiparp<Gt(ROSA)79Sor> PMID:17143286
- Slc29a3: Slc29a3<em1(IMPC)Wtsi>/Slc29a3<em1(IMPC)Wtsi>
- Rb1: Rb1<tm1Mlh>/Rb1<tm1Mlh> PMID:1406937; Rb1<tm2Mlh>/Rb1<tm2Mlh> PMID:1406937
- hem5: hem5/hem5 PMID:12955145
- Arid3a (AT-rich interaction domain 3A): Arid3a<tm1b(KOMP)Wtsi>/Arid3a<+>
- Mki67: Mki67<em1(IMPC)Mbp>/Mki67<em1(IMPC)Mbp>
- Il1a: Il1a<tm1b(EUCOMM)Wtsi>/Il1a<tm1b(EUCOMM)Wtsi>
- Prkag1: Prkag1<tm1.2Mfor>/Prkag1<tm1.2Mfor> PMID:20881209
- Lyn (Lyn proto-oncogene, Src family tyrosine kinase): Lyn<tm1b(EUCOMM)Hmgu>/Lyn<tm1b(EUCOMM)Hmgu>
- Crabp2: Crabp2<em1(IMPC)Mbp>/Crabp2<em1(IMPC)Mbp>
- Duoxa2: Duoxa2<tm1b(KOMP)Wtsi>/Duoxa2<tm1b(KOMP)Wtsi>
- Sod1 (superoxide dismutase 1, soluble): Sod1<tm1Cep>/Sod1<tm1Cep> PMID:11493445
- Epb42: Epb42<tm1Llp>/Epb42<tm1Llp> PMID:10359562
- Rab2a: Rab2a<em2(IMPC)Tcp>/Rab2a<+>
- Rgsc16: Rgsc16/Rgsc16<+>
- Kit: Kit<W-sh>/Kit<W-sh> PMID:7117838; Kit<W-f>/Kit<W-f> PMID:7683920; Kit<Wads>/Kit<Wads> PMID:15731517; 9 more
- Itga2b: Itga2b<tm1Tlr>/Itga2b<tm1Tlr> PMID:10942384
- Dynlt4 (dynein light chain Tctex-type 4): Dynlt4<tm1e(EUCOMM)Wtsi>/Dynlt4<tm1e(EUCOMM)Wtsi>
- Hbb-b1: Hbb-b1<tm1Shs>/Hbb-b1<tm1Shs> PMID:12127975; Hbb-b1<MommeD7>/Hbb-b1<MommeD7> PMID:19099580
- Mttp (microsomal triglyceride transfer protein): Mttp<tm1Sgy>/Mttp<tm1Sgy> PMID:9671739
- Usp1: Usp1<tm1b(KOMP)Wtsi>/Usp1<tm1b(KOMP)Wtsi>
- Exoc6: Exoc6<hbd>/Exoc6<hbd> PMID:4596202
- Rpl27a: Rpl27a<Sfa>/Rpl27a<+> PMID:21674502
- Morc3: Morc3<tm1b(EUCOMM)Hmgu>/Morc3<+>
- Mfsd2b: Mfsd2b<tm1a(KOMP)Wtsi>/Mfsd2b<tm1a(KOMP)Wtsi>; Mfsd2b<tm1a(KOMP)Wtsi>/Mfsd2b<tm1a(KOMP)Wtsi> PMID:29045386
- Twsg1: Twsg1<tm1Nosa>/Twsg1<tm1Nosa> PMID:12665593
- Dhfr: Dhfr<orana>/Dhfr<orana> PMID:26830229
- Chd2: Chd2<tm1b(EUCOMM)Hmgu>/Chd2<tm1b(EUCOMM)Hmgu>
- Pfdn1: Pfdn1<Gt(GTR1.3)1Rul>/Pfdn1<Gt(GTR1.3)1Rul> PMID:18566413
- Irf2bp2: Irf2bp2<Gt(IST11591C1)Tigm>/Irf2bp2<Gt(IST11591C1)Tigm> PMID:26593974
- Tnks: Tnks<em1(IMPC)Hmgu>/Tnks<em1(IMPC)Hmgu>
- Nfkb1: Nfkb1<tm1Brv>/Nfkb1<tm1Brv> PMID:9529315
- Ddah1: Ddah1<tm2a(EUCOMM)Wtsi>/Ddah1<tm2a(EUCOMM)Wtsi>
- Ank1: Ank1<nb>/Ank1<nb>; Ank1<Rbc2>/Ank1<Rbc2> PMID:19179303; Ank1<ity16>/Ank1<ity16> PMID:23390527
- Ptpn2: Ptpn2<tm1Mtr>/Ptpn2<tm1Mtr> PMID:22590589; Ptpn2<tm2.1Ttig>/Ptpn2<tm2.1Ttig> PMID:22590589
- Mir144: Mir144/Mir451a<tm1.2Doca>/Mir144/Mir451a<tm1.2Doca> PMID:20513743
- Tmcc2: Tmcc2<em1Tar>/Tmcc2<em1Tar> PMID:35563652
- Prmt7: Prmt7<tm1a(EUCOMM)Wtsi>/Prmt7<tm1a(EUCOMM)Wtsi>
- Gnl1: Gnl1<em1(IMPC)Tcp>/Gnl1<em1(IMPC)Tcp>
- Osmr: Osmr<tm1Mtan>/Osmr<tm1Mtan> PMID:12855584
- Tmem248: Tmem248<tm1.1(KOMP)Vlcg>/Tmem248<tm1.1(KOMP)Vlcg>
- Zfand3: Zfand3<em1(IMPC)J>/Zfand3<em1(IMPC)J>
- Emcn: Emcn<em1(IMPC)Wtsi>/Emcn<em1(IMPC)Wtsi>
- Fermt3: Fermt3<tm1Ref>/Fermt3<tm1Ref> PMID:18662549; Fermt3<tm1.1Efp>/Fermt3<tm1.1Efp> PMID:24969775
- Fdx2: Fdx2<em1(IMPC)Rbrc>/Fdx2<em1(IMPC)Rbrc>
- Tnrc6a: Tnrc6a<Gt(XE786)Byg>/Tnrc6a<Gt(XE786)Byg> PMID:22187428
- Yipf5: Yipf5<tm1b(EUCOMM)Hmgu>/Yipf5<+>
- Hprt1: Hprt1<tm1(CUX1)Anep>/Hprt1<+> PMID:17018605; Hprt1<tm1a(EUCOMM)Hmgu>/Hprt1<tm1a(EUCOMM)Hmgu>
- Slc11a2: Slc11a2<tm1Nca>/Slc11a2<tm1Nca> PMID:15849611
- Senp1: Senp1<Gt(XG001)Byg>/Senp1<Gt(XG001)Byg> PMID:17981124
- Fbxo11 (F-box protein 11): Fbxo11<tm2b(EUCOMM)Wtsi>/Fbxo11<+>
- Tmod3 (tropomodulin 3): Tmod3<Gt(RRF004)Byg>/Tmod3<Gt(RRF004)Byg> PMID:24159174
- Trp53: Trp53<tm2Wahl>/Trp53<tm2Wahl> PMID:21724834
- Eipr1: Eipr1<em1(IMPC)J>/Eipr1<+>
- Ccnt1: Ccnt1<em1(IMPC)J>/Ccnt1<em1(IMPC)J>
- Slc38a10: Slc38a10<tm1a(EUCOMM)Wtsi>/Slc38a10<tm1a(EUCOMM)Wtsi>; Slc38a10<tm2a(EUCOMM)Wtsi>/Slc38a10<tm2a(EUCOMM)Wtsi>
- Hsd17b1: Hsd17b1<tm1.1(KOMP)Vlcg>/Hsd17b1<tm1.1(KOMP)Vlcg>
- Ube2j2: Ube2j2<em1(IMPC)Rbrc>/Ube2j2<em1(IMPC)Rbrc>
- Runx1: Runx1<tm1(RUNX1/EVI1)Kmit>/Runx1<+> PMID:15914564
- B4galt1: B4galt1<tm1Yiw>/B4galt1<tm1Yiw> PMID:12714507
- Ndufs3: Ndufs3<tm1a(EUCOMM)Wtsi>/Ndufs3<+>
- Ranbp10: Ranbp10<Gt(RRZ226)Byg>/Ranbp10<Gt(RRZ226)Byg> PMID:19801445
- Snrnp40: Snrnp40<em1Btlr>/Snrnp40<swp> PMID:31427773
- Hint1: Hint1<tm1a(EUCOMM)Wtsi>/Hint1<tm1a(EUCOMM)Wtsi>
- Mir451a: Mir144/Mir451a<tm1.2Doca>/Mir144/Mir451a<tm1.2Doca> PMID:20513743; Mir451a<tm1.2Doca>/Mir451a<tm1.2Doca> PMID:20513743
- Sptb: Sptb<ja>/Sptb<ja> PMID:9373273
- Tspo2 (translocator protein 2): Tspo2<em1Muti>/Tspo2<em1Muti> PMID:32358067; Tspo2<em1Muti>/Tspo2<+> PMID:32358067
- Polg: Polg<tm1Prol>/Polg<tm1Prol> PMID:16020738
- Cog6: Cog6<tm1a(EUCOMM)Wtsi>/Cog6<tm1a(EUCOMM)Wtsi>
- Rft1: Rft1<tm1b(KOMP)Wtsi>/Rft1<+>
- Rgsc1175: Rgsc1175/Rgsc1175<+>
- Golga5: Golga5<tm1b(KOMP)Wtsi>/Golga5<tm1b(KOMP)Wtsi>
- Pklr: Pklr<slc>/Pklr<slc> PMID:7492793
- Tmem97: Tmem97<tm1.1(KOMP)Vlcg>/Tmem97<tm1.1(KOMP)Vlcg>
- Sin3b: Sin3b<tm1.2Rdp>/Sin3b<tm1.2Rdp> PMID:18332431
- Spta1: Spta1<sph-3J>/Spta1<sph-3J> PMID:20056793; Spta1<sph-4J>/Spta1<sph-4J> PMID:20056793; Spta1<sph>/Spta1<sph> PMID:9373273
- C9orf72: C9orf72<tm1Eggn>/C9orf72<tm1Eggn> PMID:27412785; C9orf72<tm1.1Eggn>/C9orf72<tm1.1Eggn> PMID:27412785
- Shank2: Shank2<em2(IMPC)Rbrc>/Shank2<em2(IMPC)Rbrc>
- Prkab1: Prkab1<tm1b(KOMP)Wtsi>/Prkab1<tm1b(KOMP)Wtsi>; Prkab1<tm1a(KOMP)Wtsi>/Prkab1<tm1a(KOMP)Wtsi>; Prkab1<tm1b(KOMP)Wtsi>/Prkab1<tm1b(KOMP)Wtsi> PMID:27666489
- Rnf24: Rnf24<em1(IMPC)J>/Rnf24<em1(IMPC)J>
- Sgpl1: Sgpl1<Gt(ROSA)78Sor>/Sgpl1<Gt(ROSA)78Sor> PMID:17143286
- Wdr59 (WD repeat domain 59): Wdr59<tm1b(EUCOMM)Wtsi>/Wdr59<+>
- Cibar1: Cibar1<tm1b(KOMP)Wtsi>/Cibar1<tm1b(KOMP)Wtsi>
- Gsdma3: Gsdma3<tm1(KOMP)Vlcg>/Gsdma3<tm1(KOMP)Vlcg>
- Slc7a1: Slc7a1<tm1Rbmn>/Slc7a1<tm1Rbmn> PMID:9106662
- Foxp3: Foxp3<sf>/Y PMID:2320565
- Zfp950: Zfp950<Gt(ROSA)76Sor>/Zfp950<Gt(ROSA)76Sor> PMID:17143286
- Myb: Myb<M303V>/Myb<M303V> PMID:15691758
- Col4a2: Col4a2<ENU415>/Col4a2<+> PMID:17179069; Col4a2<ENU4003>/Col4a2<+> PMID:17179069; Col4a2<ENU4020>/Col4a2<+> PMID:17179069
- Fbxo7: Fbxo7<tm1a(EUCOMM)Wtsi>/Fbxo7<tm1a(EUCOMM)Wtsi>; Fbxo7<tm1a(EUCOMM)Wtsi>/Fbxo7<tm1a(EUCOMM)Wtsi> PMID:30840666
- Gse1: Gse1<tm1a(EUCOMM)Wtsi>/Gse1<+>
- Lmo2 (LIM domain only 2): Lmo2<tm2(cre)Thr>/Lmo2<+> PMID:19966810
- Sipa1 (signal-induced proliferation associated gene 1): Sipa1<tm1Nm>/Sipa1<+> PMID:12892713
- Irgm1: Irgm1<em1(IMPC)Wtsi>/Irgm1<em1(IMPC)Wtsi>
- Eml1: Eml1<em1(IMPC)Wtsi>/Eml1<em1(IMPC)Wtsi>
- Tet2: Tet2<Gt(AN0709)Wtsi>/Tet2<Gt(AN0709)Wtsi> PMID:21723201; Tet2<Gt(AN0709)Wtsi>/Tet2<+> PMID:21723201
- Id1: Id1<tm1Zhu>/Id1<tm1Zhu> PMID:17227850
- Kmt2a: Kmt2a<tm1Sjk>/Kmt2a<+> PMID:7477409
- Rreb1: Rreb1<tm1b(EUCOMM)Wtsi>/Rreb1<+>
- Elk4: Elk4<tm1a(EUCOMM)Wtsi>/Elk4<tm1a(EUCOMM)Wtsi>
- Rpa1: Rpa1<tm1b(KOMP)Wtsi>/Rpa1<+>
- Ube2i: Ube2i<em1(IMPC)J>/Ube2i<+>
- Nmnat3: Nmnat3<Gt(3020)Tgen>/Nmnat3<Gt(3020)Tgen> PMID:24739386
- Kmt2e: Kmt2e<tm1.1Hjf>/Kmt2e<tm1.1Hjf> PMID:18952892
- Rgsc861: Rgsc861/Rgsc861<+>
- Mettl5: Mettl5<em1(IMPC)Hmgu>/Mettl5<em1(IMPC)Hmgu>
- Dmgdh: Dmgdh<tm1a(KOMP)Wtsi>/Dmgdh<tm1a(KOMP)Wtsi>
- Nherf2: Nherf2<tm2a(EUCOMM)Hmgu>/Nherf2<tm2a(EUCOMM)Hmgu>
- Bnip2: Bnip2<tm1b(EUCOMM)Wtsi>/Bnip2<tm1b(EUCOMM)Wtsi>
- Ogdh: Ogdh<tm1e(KOMP)Wtsi>/Ogdh<+>
- Ankrd9: Ankrd9<tm1(KOMP)Wtsi>/Ankrd9<tm1(KOMP)Wtsi>
- Slc29a1: Slc29a1<tm2b(NCOM)Mfgc>/Slc29a1<tm2b(NCOM)Mfgc>
- Comt (catechol-O-methyltransferase): Comt<tm1b(EUCOMM)Wtsi>/Comt<tm1b(EUCOMM)Wtsi>
- Plaur: Plaur<em1(IMPC)H>/Plaur<em1(IMPC)H>
- Gigyf2: Gigyf2<tm1b(EUCOMM)Wtsi>/Gigyf2<tm1b(EUCOMM)Wtsi>
- Trf: Trf<hpx>/Trf<hpx> PMID:3681112
- Fgfrl1: Fgfrl1<tm1.1Ptew>/Fgfrl1<tm1.1Ptew> PMID:19383940
- Gpr22: Gpr22<tm1b(KOMP)Wtsi>/Gpr22<tm1b(KOMP)Wtsi>
- Phf8: Phf8<em2(IMPC)Wtsi>/Y
- Rgsc344: Rgsc344/Rgsc344<+>
- Pcdhb22: Pcdhb22<tm1.1(KOMP)Vlcg>/Pcdhb22<tm1.1(KOMP)Vlcg>
- anem: anem/anem PMID:16972005
- Cblif: Cblif<tm1a(KOMP)Wtsi>/Cblif<tm1a(KOMP)Wtsi> PMID:27329747
- Dhx38 (DEAH-box helicase 38): Dhx38<em1(IMPC)J>/Dhx38<+>
- Ercc5: Ercc5<tm2b(EUCOMM)Hmgu>/Ercc5<+>
- Magix: Magix<em1(IMPC)Hmgu>/Y; Magix<em1(IMPC)Hmgu>/Magix<em1(IMPC)Hmgu>
- Il10: Il10<tm1Cgn>/Il10<tm1Cgn> PMID:8402911
- Atn1: Atn1<tm1b(EUCOMM)Wtsi>/Atn1<tm1b(EUCOMM)Wtsi>
- Slc19a2 (solute carrier family 19 (thiamine transporter), member 2): Slc19a2<tm1Ejn>/Slc19a2<tm1Ejn> PMID:14567973
- Gpi1: Gpi1<b-m1Neu>/Gpi1<b-m1Neu> PMID:8417789; Gpi1<b-m2Neu>/Gpi1<b-m2Neu> PMID:8417789
- Klf1: Klf1<Nan>/Klf1<+> PMID:19409822; Klf1<Nan>/Klf1<+>
- Kitl: Kitl<Sl>/Kitl<+>; Kitl<Sl-5R>/Kitl<+> PMID:12647239; Kitl<Sl-18R>/Kitl<+> PMID:12647239; 4 more
- Vkorc1l1: Vkorc1l1<em1(IMPC)J>/Vkorc1l1<em1(IMPC)J>
- Etv6: Etv6<em1(IMPC)Rbrc>/Etv6<+>
- Dph6: Dph6<tm1a(KOMP)Wtsi>/Dph6<tm1a(KOMP)Wtsi>
- Tgm2: Tgm2<tm1Gml>/Tgm2<tm1Gml> PMID:11883932
- Rhbdl2: Rhbdl2<tm1b(KOMP)Wtsi>/Rhbdl2<tm1b(KOMP)Wtsi>
- Foxo1: Foxo1<tm1b(EUCOMM)Wtsi>/Foxo1<+>
- Ddrgk1: Ddrgk1<tm1b(EUCOMM)Hmgu>/Ddrgk1<tm1b(EUCOMM)Hmgu> PMID:26544067; Ddrgk1<em1Brle>/Ddrgk1<em1Brle> PMID:28263186
- Bub1b: Bub1b<Gt(neo-btk)1Dai>/Bub1b<+> PMID:14576056
- Gata1: Gata1<tm2Sho>/Gata1<tm2Sho> PMID:12149188; Gata1<tm6Sho>/Y PMID:12045237; Gata1<tm5(GATA3)Sho>/Gata1<+> PMID:9576834; 1 more
- Smc5: Smc5<tm1b(KOMP)Wtsi>/Smc5<+>
- Dnase2a: Dnase2a<tm1Osa>/Dnase2a<tm1Osa> PMID:11375492
- Slc20a1: Slc20a1<tm1Lbek>/Slc20a1<tm1Lbek> PMID:20161774
- Ndufv1: Ndufv1<tm1.1(KOMP)Vlcg>/Ndufv1<+>
- Dpy19l3: Dpy19l3<tm1a(EUCOMM)Wtsi>/Dpy19l3<tm1a(EUCOMM)Wtsi>
- Cdyl2: Cdyl2<em1(IMPC)Tcp>/Cdyl2<em1(IMPC)Tcp>
- Prpf40a (pre-mRNA processing factor 40A): Prpf40a<em1(IMPC)J>/Prpf40a<+>
- Spi1: Spi1<tm2b(EUCOMM)Wtsi>/Spi1<+>
- Ovol1: Ovol1<tm1b(KOMP)Wtsi>/Ovol1<+>
- Lama4: Lama4<tm1Ktry>/Lama4<tm1Ktry> PMID:11809810
- Trip13: Trip13<tm1.1(KOMP)Vlcg>/Trip13<tm1.1(KOMP)Vlcg>
- Tfr2: Tfr2<em1(IMPC)Rbrc>/Tfr2<em1(IMPC)Rbrc>
- Cuedc1: Cuedc1<em1(IMPC)J>/Cuedc1<em1(IMPC)J>
- Slc28a1: Slc28a1<em1Govr>/Slc28a1<em1Govr> PMID:37264059
- Trappc2l: Trappc2l<em1(IMPC)Mbp>/Trappc2l<em1(IMPC)Mbp>
- Rassf2 (Ras association (RalGDS/AF-6) domain family member 2): Rassf2<tm1Dlim>/Rassf2<tm1Dlim> PMID:22227519
- Nae1 (NEDD8 activating enzyme E1 subunit 1): Nae1<tm1b(EUCOMM)Wtsi>/Nae1<+>
- Prkdc: Prkdc<scid>/Prkdc<scid> PMID:7995938; Prkdc<tm1.1Bpcc>/Prkdc<tm1.1Bpcc> PMID:21482716
- Irf8: Irf8<tm1b(KOMP)Wtsi>/Irf8<tm1b(KOMP)Wtsi>
- Commd9: Commd9<tm1b(KOMP)Wtsi>/Commd9<+>
- Pgam5 (phosphoglycerate mutase family member 5): Pgam5<tm1b(EUCOMM)Wtsi>/Pgam5<tm1b(EUCOMM)Wtsi>
- Pank3: Pank3<tm1b(KOMP)Mbp>/Pank3<tm1b(KOMP)Mbp>
- Nsun5 (NOL1/NOP2/Sun domain family, member 5): Nsun5<tm2b(EUCOMM)Wtsi>/Nsun5<tm2b(EUCOMM)Wtsi>
- Pgm3: Pgm3<mld1>/Pgm3<mld1> PMID:17548465; Pgm3<Gt(W037B08)Wrst>/Pgm3<mld1> PMID:17548465
- Apex2: Apex2<tm1Yun>/Y PMID:15319281; Apex2<em1(IMPC)H>/Apex2<em1(IMPC)H>
- Slc6a6: Slc6a6<em1(IMPC)Mbp>/Slc6a6<em1(IMPC)Mbp>
- cri (cribriform degeneration): cri/cri PMID:5031475
- Bmp7 (bone morphogenetic protein 7): Bmp7<tm1a(EUCOMM)Hmgu>/Bmp7<+>
- Klf3: Klf3<m1Cmhd>/Klf3<+> PMID:23874215
- Acp2: Acp2<tm1a(EUCOMM)Wtsi>/Acp2<tm1a(EUCOMM)Wtsi>
- Rgsc669: Rgsc669/Rgsc669<+>
- Fibp: Fibp<tm1e(EUCOMM)Wtsi>/Fibp<+>
- Fancd2: Fancd2<em1Tzh>/Fancd2<em1Tzh> PMID:31078270
- Topors: Topors<em1(IMPC)J>/Topors<em1(IMPC)J>
- Xpo7: Xpo7<em1.1Gmkf>/Xpo7<em1.1Gmkf> PMID:35973480
- Ctsa: Ctsa<tm2b(EUCOMM)Hmgu>/Ctsa<tm2b(EUCOMM)Hmgu>
- Dusp16 (dual specificity phosphatase 16): Dusp16<em1(IMPC)Tcp>/Dusp16<em1(IMPC)Tcp>
- Arid4a: Arid4a<tm1Alb>/Arid4a<tm1Alb> PMID:18728284
- Ikzf1: Ikzf1<plstc>/Ikzf1<plstc> PMID:12871645
- Mdm2: Mdm2<tm1Bay>/Mdm2<tm1Mep> PMID:12509446
- Gimap8: Gimap8<tm1.1(KOMP)Vlcg>/Gimap8<tm1.1(KOMP)Vlcg>
- Tnip1: Tnip1<tm1b(EUCOMM)Hmgu>/Tnip1<tm1b(EUCOMM)Hmgu>
- Rab27a: Rab27a<ash>/Rab27a<ash> PMID:23160464
- Ifng: Ifng<tm1.1Hayg>/Ifng<tm1.1Hayg> PMID:25342713
- Prom2: Prom2<tm1Lex>/Prom2<tm1Lex>
- Skida1: Skida1<tm1(KOMP)Wtsi>/Skida1<+>
- Mrps18c: Mrps18c<tm1.1(KOMP)Vlcg>/Mrps18c<+>
- Mmaa: Mmaa<em1(IMPC)J>/Mmaa<em1(IMPC)J>
- Wdfy4: Wdfy4<em1(IMPC)J>/Wdfy4<em1(IMPC)J>
- f: f/f; f/f PMID:5929249
- E2f4: E2f4<tm1Lees>/E2f4<tm1Lees> PMID:10983976
- Gnao1: Gnao1<tm1b(EUCOMM)Hmgu>/Gnao1<+>
- Atp8b1: Atp8b1<em1(IMPC)Tcp>/Atp8b1<em1(IMPC)Tcp>
- Il2ra: Il2ra<tm1b(EUCOMM)Wtsi>/Il2ra<tm1b(EUCOMM)Wtsi>
- Csnk1g3: Csnk1g3<tm1a(EUCOMM)Wtsi>/Csnk1g3<tm1a(EUCOMM)Wtsi>
- Ago2: Ago2<tm3.1Ghan>/Ago2<tm3.1Ghan> PMID:20424607
- Msi2 (musashi RNA-binding protein 2): Msi2<Gt(E035H03)Wrst>/Msi2<Gt(E035H03)Wrst> PMID:21613258
- Ezh1: Ezh1<tm1b(EUCOMM)Wtsi>/Ezh1<tm1b(EUCOMM)Wtsi>
- Chrna5: Chrna5<em1(IMPC)H>/Chrna5<em1(IMPC)H>
- Cldn12: Cldn12<tm1.1(KOMP)Vlcg>/Cldn12<tm1.1(KOMP)Vlcg> PMID:31511021
- Emg1: Emg1<tm1.1Btr>/Emg1<tm1.1Btr> PMID:25708872
- Knstrn: Knstrn<tm1b(KOMP)Wtsi>/Knstrn<tm1b(KOMP)Wtsi>
- Kctd1 (potassium channel tetramerisation domain containing 1): Kctd1<Mhdahst014>/Kctd1<+> PMID:28818080
- Naaa: Naaa<tm1a(KOMP)Wtsi>/Naaa<tm1a(KOMP)Wtsi>
- Cdk5rap2: Cdk5rap2<Gt(RRO242)Byg>/Cdk5rap2<an> PMID:20460369
- Kctd9: Kctd9<em1(IMPC)J>/Kctd9<em1(IMPC)J>
- Rln3: Rln3<tm1(KOMP)Mbp>/Rln3<tm1(KOMP)Mbp>
- Npepps: Npepps<em1(IMPC)Hmgu>/Npepps<em1(IMPC)Hmgu>
- Ireb2: Ireb2<tm1.2Mwh>/Ireb2<tm1.2Mwh> PMID:16283625
- Actr8: Actr8<tm1.1(KOMP)Vlcg>/Actr8<+>
- Dcaf11: Dcaf11<tm1a(KOMP)Wtsi>/Dcaf11<tm1a(KOMP)Wtsi>
- Rps12 (ribosomal protein S12): Rps12<em1.1Nbakr>/Rps12<+> PMID:37272618
- Dlgap4: Dlgap4<tm1b(KOMP)Wtsi>/Dlgap4<+>
- Fabp7: Fabp7<em1(IMPC)H>/Fabp7<em1(IMPC)H>
- Prf1: Prf1<tm1Sdz>/Prf1<tm1Sdz> PMID:23160464
- Klhl18: Klhl18<tm1a(KOMP)Wtsi>/Klhl18<tm1a(KOMP)Wtsi>
- Smoc1: Smoc1<tm1b(EUCOMM)Wtsi>/Smoc1<+>
- Hddc2: Hddc2<em1(IMPC)H>/Hddc2<em1(IMPC)H>
- Fam53b: Fam53b<tm1b(EUCOMM)Hmgu>/Fam53b<tm1b(EUCOMM)Hmgu>
- Col4a1: Col4a1<Acso>/Col4a1<+> PMID:17179069; Col4a1<ENU911>/Col4a1<+> PMID:17179069; Col4a1<ENU4004>/Col4a1<+> PMID:17179069; 6 more
- Fhip1a: Fhip1a<tm1b(EUCOMM)Wtsi>/Fhip1a<+>
- Snx27: Snx27<tm1b(KOMP)Wtsi>/Snx27<+>
- Sf3b1: Sf3b1<tm1Hko>/Sf3b1<+> PMID:25481243
- Ric1: Ric1<tm1a(EUCOMM)Hmgu>/Ric1<tm1a(EUCOMM)Hmgu>
- Osm: Osm<tm1b(KOMP)Wtsi>/Osm<tm1b(KOMP)Wtsi>
- G6pdx: G6pdx<a-m1Neu>/Y PMID:14751857
- Fech (ferrochelatase): Fech<m1Pas>/Fech<m1Pas> PMID:1939658; Fech<m1Pas>/Fech<tm1.1(FECH*)Emi> PMID:28093505
- Mpv17: Mpv17/Mpv17 PMID:1696177
- Hmox1: Hmox1<tm1Poss>/Hmox1<tm1Poss> PMID:9380735
- Cd59b: Cd59b<tm1Jha>/Cd59b<tm1Jha> PMID:12594949
- Ppp1r15b: Ppp1r15b<tm1Dron>/Ppp1r15b<tm1Dron> PMID:19181853
- Dhx40: Dhx40<tm1b(KOMP)Wtsi>/Dhx40<tm1b(KOMP)Wtsi>
- Lrrcc1: Lrrcc1<tm1b(EUCOMM)Wtsi>/Lrrcc1<tm1b(EUCOMM)Wtsi>
- Cdk6: Cdk6<tm1Bbd>/Cdk6<tm1Bbd> PMID:15315761
- Klf13 (Kruppel-like transcription factor 13): Klf13<tm1Coll>/Klf13<tm1Coll> PMID:18285334
- Rasa3 (RAS p21 protein activator 3): Rasa3<scat>/Rasa3<scat> PMID:33370780
- Rgsc279: Rgsc279/Rgsc279<+>
- Zc3h11a: Zc3h11a<em1(IMPC)Mbp>/Zc3h11a<+>
- Hyal2: Hyal2<tm1.1Bfla>/Hyal2<tm1.1Bfla> PMID:18772348
- Dnajc11: Dnajc11<spc>/Dnajc11<spc> PMID:25111180
- Ncor1: Ncor1<tm1Rsd>/Ncor1<tm1Rsd> PMID:11030619
- Pik3c2a (phosphatidylinositol-4-phosphate 3-kinase catalytic subunit type 2 alpha): Pik3c2a<Gt(OST288105)Lex>/Pik3c2a<Gt(OST288105)Lex> PMID:20974805
- BC049715: BC049715<tm1b(KOMP)Mbp>/BC049715<tm1b(KOMP)Mbp>
- Ciapin1: Ciapin1<tm1Yzka>/Ciapin1<tm1Yzka> PMID:14970183

Further genes annotated to more specific terms (14):
Ccbe1, Cpeb4, Dnttip1, Ep400, Gfi1b, Il2, Ing5, Jarid2, Lig1, Mcm3, Mideas, Pbx1, Prkaa1, Ttc7
